GO term: mitotic G2 phase
Species: Candida albicans SC5314
Database: Gene Ontology annotations
Description: The cell cycle 'gap' phase which is the interval between the completion of DNA synthesis and the beginning of DNA segregation by mitosis.
Identifier: GO:0000085
Synonyms: G2 phase of mitotic cell cycle
Parent terms: is a G2 phase; part of mitotic interphase
Aspect: biological process
Evidence codes: IMP mutant phenotype

Genes annotated directly (1):
- RAD54 (DNA-dependent ATPase): acts upstream of or within, IMP PMID:21951709
